# beta-galactosidase activity

Organism: Homo sapiens
Source: Gene Ontology annotations
Aspect: molecular function
Evidence codes: EXP inferred from experiment; IBA biological aspect of ancestor; IDA direct assay; IEA electronic annotation; IMP mutant phenotype; ISS sequence or structural similarity; TAS traceable author statement

Catalysis of the hydrolysis of terminal, non-reducing beta-D-galactose residues in beta-D-galactosides.

Genes annotated directly (5):
- GBA3 (glucosylceramidase beta 3 (gene/pseudogene)): enables, IDA PMID:11389701; IDA PMID:17595169; IDA PMID:26193330; IBA
- GLB1 (galactosidase beta 1): enables, IDA (occurs in aortic endothelial cell; occurs in cytoplasm) PMID:11927518; EXP PMID:15714521; EXP PMID:19472408; IDA PMID:24737316; 8 more
- GLB1L (galactosidase beta 1 like): enables, IEA; ISS; IBA
- GLB1L2 (galactosidase beta 1 like 2): enables, IEA; ISS; IBA
- GLB1L3 (galactosidase beta 1 like 3): enables, IEA; ISS; IBA

Identifier: GO:0004565
Parent terms: is a galactosidase activity
